GTEx eQTL 2025
Organism: Homo sapiens
Source: Harmonizome
Significance values for all gene-SNP pairs testing likelihood that SNP affects gene expression

chr1_53305892_C_T_b38: LRP8, MAGOHB
  SNP on Chromosome 1 (Genotype Tissue Expression, rs1288492)
chrX_126821789_C_T_b38: PRR32
  SNP on Chromosome X (Genotype Tissue Expression, rs2269775)
chr2_159897539_T_C_b38: LY75-CD302
  SNP on Chromosome 2 (Genotype Tissue Expression, rs7601374)
chr2_151308340_T_C_b38: NMI
  SNP on Chromosome 2 (Genotype Tissue Expression, rs12999396)
chr12_48716799_C_G_b38: KANSL2
  SNP on Chromosome 12 (Genotype Tissue Expression, rs2291728)
chr20_35337291_T_C_b38: UQCC1
  SNP on Chromosome 20 (Genotype Tissue Expression, rs2425064)
chr6_35169213_T_C_b38: SCUBE3
  SNP on Chromosome 6 (Genotype Tissue Expression, rs62404583)
chr20_35545279_C_T_b38: ERGIC3
  SNP on Chromosome 20 (Genotype Tissue Expression, rs116678101)
chr17_43118260_C_T_b38: RND2
  SNP on Chromosome 17 (Genotype Tissue Expression, rs8176091)
chr5_146176249_C_T_b38: LARS1
  SNP on Chromosome 5 (Genotype Tissue Expression, rs13179517)
chr1_1508732_A_G_b38: ATAD3B
  SNP on Chromosome 1 (Genotype Tissue Expression, rs556448378)
chr6_26557626_C_T_b38: HMGN4
  SNP on Chromosome 6 (Genotype Tissue Expression, rs767471)
chr19_49584619_T_C_b38: PRRG2
  SNP on Chromosome 19 (Genotype Tissue Expression, rs2890072)
chr19_45686603_C_T_b38: SNRPD2
  SNP on Chromosome 19 (Genotype Tissue Expression, rs35089411)
chr6_117470432_C_T_b38: DCBLD1
  SNP on Chromosome 6 (Genotype Tissue Expression, rs12528785)
chr3_48275387_CGA_C_b38: ZNF589
  SNP on Chromosome 3 (Genotype Tissue Expression, rs35285112)
chr19_44329698_G_C_b38: ZNF112
  SNP on Chromosome 19 (Genotype Tissue Expression, rs4280359)
chrX_14008398_T_C_b38: GEMIN8
  SNP on Chromosome X (Genotype Tissue Expression, rs112240552)
chr2_228376933_A_G_b38: SPHKAP
  SNP on Chromosome 2 (Genotype Tissue Expression, rs11691845)
chrX_2748343_G_C_b38: XG
  SNP on Chromosome X (Genotype Tissue Expression, rs311103)
chr9_136760375_C_CG_b38: LCN8
  SNP on Chromosome 9 (Genotype Tissue Expression, rs78812299)
chrX_19919609_C_A_b38: BCLAF3
  SNP on Chromosome X (Genotype Tissue Expression, rs7880364)
chr9_137264198_C_T_b38: NELFB
  SNP on Chromosome 9 (Genotype Tissue Expression, rs9695897)
chr17_2415256_G_C_b38: METTL16
  SNP on Chromosome 17 (Genotype Tissue Expression, rs4613098)
chr14_70975809_C_A_b38: PCNX1
  SNP on Chromosome 14 (Genotype Tissue Expression, rs7160958)
chr2_151302038_C_G_b38: NMI
  SNP on Chromosome 2 (Genotype Tissue Expression, rs13007728)
chr8_70658176_T_C_b38: XKR9
  SNP on Chromosome 8 (Genotype Tissue Expression, rs7814274)
chr19_49055241_T_C_b38: CGB7
  SNP on Chromosome 19 (Genotype Tissue Expression, rs34140832)
chr17_45607655_C_T_b38: LRRC37A2
  SNP on Chromosome 17 (Genotype Tissue Expression, rs2906006)
chr7_24752379_C_T_b38: PALS2
  SNP on Chromosome 7 (Genotype Tissue Expression, rs2248146)
